# increased erythrocyte magnesium level

Organism: Mus musculus
Source: Mouse Genome Informatics, Mammalian Phenotype annotations of single-gene genotypes

increase in the amount in red blood cells of magnesium

Genes whose perturbation gives this phenotype (1):
- Xk (X-linked Kx blood group antigen, Kell and VPS13A binding protein): Xk<tm1Ariv>/Y PMID:23122227

Identifier: MP:0012368
Parent terms: is a increased circulating magnesium level; is a abnormal erythrocyte magnesium level
